negative regulation of interleukin-6 production (GO:0032715)
Rattus norvegicus, miEAA, GO Annotations mature

microRNAs (3):
rno-miR-132-3p, rno-miR-132-5p, rno-miR-181c-5p
